RNA-dependent DNA biosynthetic process (GO:0006278)
Caenorhabditis elegans, WormEnrichr library GO Biological Process AutoRIF Predicted zscore

Set type: genes predicted for the term from their co-expression with genes already linked to it

Genes (200):
nos-1, srgp-1, npp-12, msh-5, pash-1, C18H2.2, klc-1, rrf-3, apc-17, C08F8.3, hrde-1, R10H10.7, fan-1, T05F1.2, ego-1, citk-2, nop-1, dna-2, M116.5, hsr-9, ani-2, htp-3, K12D12.5, parg-1, dcr-1,
bath-12, athp-1, K11H3.8, nasp-2, aspm-1, wago-1, gld-3, bath-7, spd-2, D1044.6, K06B9.4, mut-7, F52C6.3, F55A11.4, R119.1, glh-3, F45F2.10, mtr-4, duo-3, gla-3, clk-2, ubq-1, cku-70, F26G1.1, ifet-1,
atl-1, mip-1, C17G10.1, ddx-19, snpc-4, coh-4, orc-1, zif-1, morc-1, C30G12.6, ntl-2.2, smc-6, prg-1, polq-1, athp-2, zyg-9, heri-1, herd-1, Y110A7A.9, deps-1, T26A5.2, sin-3, btf-1, hira-1, Y24F12A.1,
rga-3, bltp-2, tbcd-1, mel-28, F55A12.5, drsh-1, brf-1, K11H3.4, ubr-5, slfl-3, C50F2.2, rmh-1, mbtr-1, tbc-2, lotr-1, rcor-1, C09D4.4, wee-1.3, ints-7, fbxa-198, npp-10, pid-5, exo-1, trcs-2, cid-1,
icp-1, aap-1, lex-1, puf-8, mip-2, spd-5, F46B6.5, him-1, apc-1, Y43E12A.3, C28A5.1, coh-3, tpp-2, usp28, wrn-1, Y119C1A.1, npp-6, vps-8, bath-34, drp-1, H04D03.2, cpb-3, nefr-1, eri-1, ythc-2,
hcp-2, F54E12.2, ufd-3, crml-1, plk-1, czw-1, npp-15, rad-50, gldr-2, ect-2, sun-1, ints-4, ints-2, immt-2, zim-3, Y57A10A.1, tftc-3, npp-21, Y57A10A.4, pgap-1, hrpk-2, bath-2, mre-11, usip-1, Y53C10A.1,
pole-1, him-17, rpc-1, smc-5, drh-3, gon-4, hpo-40, F25G6.9, rpn-2, klp-19, ZK973.1, hcp-1, npp-14, R11D1.1, C49F5.6, msh-2, rad-54.L, npp-3, C27F2.7, sep-1, T07C4.3, msh-6, met-2, sumv-1, cep-1,
dom-3, T16G12.6, isw-1, memi-1, rod-1, K05C4.4, smc-4, R06C7.2, Y37H2A.18, ztf-20, glp-1, mus-101, natc-1, catp-6, smgl-2, tim-1, scc-1, ima-1, nmy-2, rev-3, rtel-1, set-5, duo-1, set-24, pold-1
